Organism: Homo sapiens
Source: Harmonizome dataset GO Biological Process Annotations 2023
Set type: biological process
Association: gene-biological process associations from curated gene annotations
Measurement: association by literature curation

Genes (12):
HEBP2, PINK1, PRKN, ALOX5, MACROH2A1, NFE2L2, SELENON, GGT7, AIFM2, ABCD1, MCTP1, STOX1

Gene list: regulation of response to oxidative stress
Any process that modulates the frequency, rate or extent of response to oxidative stress. (Gene Ontology, GO_1902882)
Link: http://amigo.geneontology.org/amigo/term/GO_1902882
